GO term: establishment of bipolar cell polarity involved in cell morphogenesis
Species: Macaca mulatta
Database: Gene Ontology annotations
Description: The specification and formation of bipolar intracellular organization or cell growth patterns that contribute to cell morphogenesis. Bipolar organization is the organization that is a mirror image along an axis from a plane.
Identifier: GO:0061159
Parent terms: is a establishment of bipolar cell polarity; part of cell morphogenesis
Aspect: biological process
Evidence codes: IEA electronic annotation

Genes annotated directly (1):
- PRICKLE1 (prickle planar cell polarity protein 1): involved in, IEA
